GO term: UDP-glucose 4-epimerase activity
Species: Mus musculus
Database: Gene Ontology annotations
Description: Catalysis of the reaction: UDP-glucose = UDP-galactose.
Identifier: GO:0003978
Parent terms: is a racemase and epimerase activity, acting on carbohydrates and derivatives
Aspect: molecular function
Evidence codes: IBA biological aspect of ancestor; IDA direct assay; IEA electronic annotation; IMP mutant phenotype; ISO sequence orthology

Genes annotated directly (1):
- Gale (galactose-4-epimerase, UDP): enables, IDA (occurs in heart) PMID:14741191; IDA (occurs in liver) PMID:14741191; IMP PMID:28877911; IEA; 2 more
